Phenotype: cell cycle progression in G1 phase: decreased duration (sirolimus)
Species: Saccharomyces cerevisiae S288C
Database: Saccharomyces Genome Database phenotype annotations
Parent terms: is a cell cycle progression in G1 phase: decreased duration

Genes whose perturbation gives this phenotype (1):
- RRD1 (peptidylprolyl isomerase RRD1): null, classical genetics, sirolimus is rapamycin; rapamycin induced G1 delay is absent PMID:21639830
